microRNA set: vasculogenesis
Species: Homo sapiens
Database: miEAA, miRPathDB GO Biological process mature

microRNAs (18):
hsa-miR-199a-5p, hsa-miR-34c-5p, hsa-miR-296-5p, hsa-miR-126-3p, hsa-miR-145-5p, hsa-miR-106a-5p, hsa-miR-101-3p, hsa-miR-21-5p, hsa-miR-141-3p, hsa-miR-93-5p, hsa-miR-200b-3p, hsa-miR-200a-3p, hsa-miR-144-3p, hsa-miR-200c-3p, hsa-miR-1277-3p, hsa-miR-199a-3p, hsa-miR-140-5p, hsa-miR-590-5p
